chromosome 1q21.1 deletion syndrome
Xenopus tropicalis, Alliance of Genome Resources disease annotations

A chromosomal deletion syndrome that has material basis in a contiguous deletion of the 1q21.1 region on chromosome 1 and is characterized by an increases the risk of delayed development, intellectual disability, physical abnormalities, and neurological and psychiatric problems.

Identifier: DOID:0060411
Synonyms: 1q21.1 contiguous gene deletion; 1q21.1 Deletion; 1q21.1 Microdeletion; 1q21.1 microdeletion syndrome; chromosome 1q21.1 deletion syndrome, 1.35-Mb
Parent terms: is a chromosomal deletion syndrome; is a Macrocephaly; is a Multiple Abnormalities
Evidence codes: IEA electronic annotation

Associated genes (1):
- fmo4l (flavin-containing monooxygenase FMO GS-OX-like 4 like): implicated via orthology, IEA based on Fmo2 (Dme)
